GO term: negative regulation of retrograde transport, endosome to Golgi
Species: Homo sapiens
Database: Gene Ontology annotations
Description: Any process that stops, prevents or reduces the frequency, rate or extent of retrograde transport, endosome to Golgi.
Identifier: GO:1905280
Synonyms: down regulation of retrograde (endosome to Golgi) transport; down regulation of retrograde transport, endosome to Golgi; down-regulation of retrograde (endosome to Golgi) transport; down-regulation of retrograde transport, endosome to Golgi; downregulation of retrograde (endosome to Golgi) transport; downregulation of retrograde transport, endosome to Golgi
Parent terms: is a negative regulation of intracellular transport; is a regulation of retrograde transport, endosome to Golgi
Regulates: negatively regulates retrograde transport, endosome to Golgi
Aspect: biological process
Evidence codes: IMP mutant phenotype

Genes annotated directly (1):
- ARFIP1 (ARF interacting protein 1): involved in, IMP PMID:25789876
